Disease: immunodeficiency 94
Species: Rattus norvegicus
Database: Rat Genome Database disease ontology annotations
Description: A primary immunodeficiency disease that is characterized by lymphadenopathy, autoinflammation, immunodeficiency with hypogammaglobulinemia, and dysmorphic facial features and that has material basis in heterozygous gain-of-function mutation in the IL6ST gene on chromosome 5q11.
Identifier: DOID:0061064
Synonyms: IMD94; immunodeficiency 94 with autoinflammation and dysmorphic facies
Parent terms: is a autosomal dominant disease; is a Facies; is a Lymphadenopathy; is a Hereditary Autoinflammatory Diseases
Evidence codes: ISO sequence orthology

Genes annotated directly (1):
- Il6st (interleukin 6 cytokine family signal transducer): ISO from OMIM; ISO from ClinVar PMID:25741868
